progressive demyelinating neuropathy with bilateral striatal necrosis
Homo sapiens, GenCC gene-disease validity submissions

Identifier: MONDO:0013382

Genes (1):
- SLC25A19 (solute carrier family 25 member 19): strong (autosomal recessive, Genomics England PanelApp); strong (autosomal recessive, Labcorp Genetics (formerly Invitae)) PMID:19798730 PMID:28771251; supportive (autosomal recessive, Orphanet) PMID:19798730; limited (autosomal recessive, PanelApp Australia) PMID:12185364 PMID:19798730
